Gene list: synapsis (GO:0007129)
Species: Caenorhabditis elegans
Database: WormEnrichr library GO Biological Process 2018
Set type: genes annotated to a Gene Ontology biological process

Genes (9):
- zhp-3 (Zip homologous protein 3)
- syp-2 (Biogenesis of lysosome-related organelles complex 1 subunit 1)
- rec-8 (Meiotic recombination protein rec-8)
- syp-1 (uncharacterized protein)
- cye-1 (G1/S-specific cyclin-E)
- htp-3 (HORMA domain-containing protein)
- him-3 (HORMA domain-containing protein)
- scc-1 (Sister chromatid cohesion protein 1)
- syp-3 (Synaptonemal complex protein 3)
